Organism: Homo sapiens
Source: Harmonizome dataset DisGeNET Gene-Disease Associations
Set type: disease
Association: gene-disease associations curated from genetic association studies
Measurement: genetic association by data aggregation from genome-wide association and other genetic association studies

Genes (13):
BCHE, DIABLO, EPO, HIF1A, IGF1, IRAK1, IRAK4, KITLG, NMNAT3, NOS2, PPIA, STAT5A, VEGFA

Gene set: Cerebral Hypoxia-Ischemia
Link: https://www.disgenet.org/browser/0/1/0/C0178540
